Organism: Xenopus laevis
Source: Gene Ontology annotations
Aspect: molecular function
Evidence codes: IEA electronic annotation; ISS sequence or structural similarity

Genes annotated directly (1):
- cnot7.S (CCR4-NOT transcription complex subunit 7 S homeolog): enables, IEA; ISS

Genes annotated directly: enables, IEA (9):
- cnot6l.L (CCR4-NOT transcription complex subunit 6-like L homeolog)
- cnot6l.S (CCR4-NOT transcription complex subunit 6-like S homeolog)
- cnot8.L (CCR4-NOT transcription complex subunit 8 L homeolog)
- cnot8.S (CCR4-NOT transcription complex subunit 8 S homeolog)
- noct.L (nocturnin L homeolog)
- noct.S (nocturnin S homeolog)
- parn.L
- parn.S
- pde12.S (phosphodiesterase 12 S homeolog)

GO term: poly(A)-specific ribonuclease activity
Catalysis of the exonucleolytic cleavage of poly(A) to 5'-AMP.
Identifier: GO:0004535
Synonyms: poly(A)-specific RNase activity
Parent terms: is a 3'-5'-RNA exonuclease activity
